Organism: Mus musculus
Source: Enrichr library Allen Brain Atlas
Set type: genes expressed above or below the brain average in a brain structure
Resource: http://www.brain-map.org/

Up-regulated or higher (301):
Higd1b, Wnt16, Mier3, Cyth4, Gabrr2, Commd8, Cul4b, Catsper1, Zfp142, Tmem39a, Colec12, Nmu, Lrrc52, Tgif1, Fam174a, Klkb1, Hmgb4, Chrm5, Slco1c1, Ptch1, Alg6, Dcdc5, Lama1, Rrm2b, Gjb3,
Ubfd1, Cxcl2, Nus1, Ubqln2, Zfp846, Abca9, Syce2, Slc4a4, Mrpl22, Ly6g6d, Bbs1, Mitf, Spaca7, Arhgap29, Prg3, Aifm2, Dao, Plekhg2, Or10c1, Iqgap1, Ahctf1, Mb, Ctrl, Gemin5, C12ORF29, Tmem202,
Cdh15, ZNF251, Sanbr, Mbd3l1, Tmx1, Ghr, Glipr2, Hectd3, Lrch2, Acot4, Mad2l1bp, Gnai3, Kat5, Ntrk1, Chrnb1, Mospd3, A2m, Mkks, C16ORF58, Npc1l1, Gal3st2, Arhgap5, Asb2, Pax4, Aldh1a3,
Cabp4, F11r, Rasgrp3, Spint4, Wt1, Clec1a, Samhd1, Cdh1, Dsc2, Zfp579, Bicc1, Tie1, Or10q1, Agr2, Txn1, Lrrc34, Fan1, Pkd2l2, Tgfb2, Tmem192, Tmod3, Ywhaz, Tnc, Celsr1, Siglec1,
Hmx1, Slc6a13, Lemd3, C9ORF50, Phf6, Pard6b, Taar9, Ttc27, Lrp5, Rtl5, Klf1, Nodal, She, Inmt, Mettl15, Vrtn, Plekhn1, Sostdc1, Pax7, Olig3, Myot, Ankrd60, Hpx, Apoa5, Pgpep1l,
Mybpc3, Fastkd2, Ift74, Ddx11, St8sia4, Cst7, Rgn, Ccdc90b, F5, Mavs, Or51f2, Fgfr3, Timp4, Lztfl1, Als2, Hoxa2, Spag11b, Oat, Ephb4, Csgalnact2, Bhmt2, Ubxn10, Gpr87, Wdr73, Uck1,
ADSS, Cdh5, Caprin2, Rfxank, Ccl17, Tyw3, Plin2, Ppfibp2, Dgkq, Id1, Nfatc2ip, Slc30a7, Art5, Tgfb1, Rbl1, KIAA0391, Ptcra, Gata1, Ormdl1, C12ORF73, Gpr153, Tarm1, Selenon, Leprot, Gpr22,
Slc15a3, Fmn1, Tmem225, C12ORF56, Jak3, Srd5a1, Haus6, Zbtb24, Pcsk4, Ttc34, Fzd6, Xpnpep2, Ints11, Tcirg1, Npffr2, LOC100507656, Fzd10, Otx2, Lrrc58, Chchd4, Ebf4, Gpr101, Bivm, Scgn, Prom1,
Abcc4, A4galt, Bmp2, Chchd1, Ca13, Mis18bp1, Ly6g6c, Helt, Ushbp1, Lrrc10, Cd163, Cpa4, Gdf10, Tnfsf8, Etv3, Igsf5, Mad1l1, ZNF773, Hmmr, Mfap5, Bicd1, Stk17b, Lrriq4, F13a1, Ankrd61,
Jag2, Tbpl2, ERVFRD-1, Slc37a1, Gsto2, Pkd1l2, Asb14, Zfp341, Cngb3, Cd80, Foxo4, Prpf3, DEFB116, Hmox1, Ing1, Lgals4, Bpifa3, Chm, Xrn1, Ccdc154, Phgdh, Gstm2, Sdr16c5, Saxo1, Zfp64,
Tas2r138, Rs1, Zic3, Sat2, Atoh1, Kbtbd3, Abcb11, Wdr70, Fech, Tmc7, Slc24a4, Fzd4, Prps1l1, Rpusd4, Lhfpl2, Col8a1, Nrl, Phox2a, Tmem61, Prex2, Slc23a3, Nsdhl, C16ORF62, KIAA1324L, Zfx,
Lyz1, Kcna5, Sncaip, Gkap1, Kcnj13, Msgn1, Ggcx, Scn9a, OR7A17, Patl2, Stk36, Slc1a6, S100a6, C3ORF33, Wfikkn1, Igfbp3, Npff, Tbata, Asb15, Plac8, Lhx1, Psen1, Lsp1, Pde3b, Elf4

Down-regulated or lower (300):
Accs Adam11 Agpat1 Ahsa1 Alas1 Alg3 Amacr Anpep Appbp2 Areg Arhgap24 Arsk Atg10 Atg13 Atp11b Aup1 Avpi1 B3gnt3 B3gnt8 Bcl2l14 Blk Brox Bsnd Bspry C11ORF24
C11ORF54 C12ORF10 C1ORF123 C1ORF177 C1ORF54 C1ORF56 Capg Cbx2 Ccdc77 Cd40 Cd5 Cdc42ep2 Cdca3 Cenpm Cgrrf1 Chac2 Cilk1 Cinp Cnot10 Cog8 Col22a1 Comt Copb1 Cox7a2 Cplx4
Cripto Crtc2 Csta1 Ctse Cwf19l1 Cxcl17 CYP3A5 Dcaf12 Dcxr Ddx39b Derl1 Dhfr Dhrs11 Dhx30 Diaph3 Dmbt1 Dpagt1 Dync1li1 Eaf2 Ebp Ect2 Edaradd Edf1 Eef1g Eif3b
Eif3m Emcn Emp3 Enox1 Enpp3 Epm2aip1 Erbb2 Erlec1 Esm1 Exosc10 Exosc7 Eya2 F13b F2rl1 FAHD2B Faim Fam110a Fam20b Fam98c Farp2 Fbp1 Fbp2 Fbxl8 Fermt1 Fgf3
Fkbp3 Flcn Fmo2 Fndc7 Gamt Gast Gatd1 Gch1 Gin1 Gnmt Gpr3 Gtf3a Gtf3c5 Hacl2 Hbs1l Heatr6 Hsd17b13 Hsd17b4 Hsd3b1 Hsd3b2 Hyal1 Ifit1bl2 Ifrd2 Il23a Isca1
Kcnk10 KIAA0020 Kif2c Klf15 Klhdc4 Kmt5c Kras Lefty1 Lmbr1 Lox Lrrc40 Ltf Ltv1 Lyl1 Lyplal1 Lyrm2 Mcoln2 Mdfi Med27 Med29 Med7 Meltf Mepce Metap2 Mettl22
Mettl8 Mfap2 Mis12 Mgat1 Morc1 Mrpl12 Mrpl30 Mrpl36 Mrps16 Mtmr10 Myl6b Myoz1 Nans Nat8l Nck2 Ndufb9 Nedd4l Nemp1 Nipal2 Nkd1 Nnmt Nono Nop16 Nox4 Nsun4
Nudc Nup88 Nxnl1 Nxt1 Olah Padi6 Pafah1b2 Pah Pan3 Pank1 Pank3 Pck2 Pdc Pde6a Phb2 Phf23 Picalm Pigyl Pik3r6 Pkm Pla2g15 Plscr1 Pnoc Poc1a Poglut2
Pole3 Polr2h Prdm9 Prkcz Proc Prr12 Psmb8 Pum1 Qpct Rab17 Rab24 Rab27a Rabl2 Rarres1 Rassf1 Rbmx2 Reep3 Rexo2 Rhebl1 Riok2 Rnasek Rnf144b Rnf180 Rnpc3 Rpap2
Rpl11 Rps15 Rps21 Rsu1 Rtp4 Sav1 Scly Sdhaf4 Sdhc SERPINA1 Sgce Sh3bp2 Sh3yl1 Sirpb1a Sirt3 Slc25a12 Slc26a5 Slc4a1ap Smc5 Smg5 Smpd4 Snrnp70 Snx11 Spink1 Spp2
Srpx2 Ssu72 St6gal1 Stim1 Stmn4 Strc Sult1c2 Svbp Sys1 Tagap Tbc1d13 Tcl1 Tesk2 Tex28 Timm17b Tlcd4 Tm9sf1 Tmbim6 Tmcc3 Tmem144 Tnni3 Trappc9 Trib2 Tspan10 Tspyl1
Ttc8 Tubg2 Ube2h Ube2i Ube2t Uhrf1 Use1 Vma22 Vti1b Wac Washc3 Wdr5 Xpo1 Xrcc2 Xrcc4 Yipf4 Yipf5 Zfand6 Zfp422 Zfp426 Zfpl1 ZNF644 ZNF7 Zscan20 Zswim1

Gene set: periventricular stratum of r8Ve
